# arteritis

Organism: Mus musculus (genes given as human orthologs)
Source: Harmonizome dataset MPO Gene-Phenotype Associations
Set type: phenotype
Association: gene-phenotype associations from phenotyping studies of knockout mice
Measurement: association by various assays depending on phenotype

Arterial inflammation. (Human Phenotype Ontology, HP_0012089)

Genes (10):
CHD2, FBN1, IFNGR1, IL1RN, MTAP, PIP, SSBP2, TIMP3, TK1, TUSC2

Link: http://www.informatics.jax.org/searches/Phat.cgi?id=MP:0010138
